# Common Pathway

Organism: Homo sapiens
Source: Harmonizome dataset Reactome Pathways 2014
Set type: pathway

Genes (22):
- FGG (fibrinogen gamma chain)
- F2R (coagulation factor II thrombin receptor)
- PROC (protein C, inactivator of coagulation factors Va and VIIIa)
- SERPINA5 (serpin family A member 5)
- SERPINE2 (serpin family E member 2)
- F13B (coagulation factor XIII B chain)
- PRTN3 (proteinase 3)
- FGA (fibrinogen alpha chain)
- F13A1 (coagulation factor XIII A chain)
- SERPINC1 (serpin family C member 1)
- PROS1 (protein S)
- PF4V1 (platelet factor 4 variant 1)
- F8 (coagulation factor VIII)
- F5 (coagulation factor V)
- F2 (coagulation factor II, thrombin)
- FGB (fibrinogen beta chain)
- F10 (coagulation factor X)
- SERPIND1 (serpin family D member 1)
- CD177 (CD177 molecule)
- PROCR (protein C receptor)
- PF4 (platelet factor 4)
- THBD (thrombomodulin)
